Gene list: Abnormal Hearing Electrophysiology MP:0006335
Species: Mus musculus
Database: Enrichr library MGI Mammalian Phenotype Level 4 2024
Set type: genes associated with a phenotype
Resource: http://www.informatics.jax.org/

Genes (10):
- Asic2 (acid-sensing ion channel 2)
- Cplx1 (complexin 1)
- Eps8l2 (EPS8-like 2)
- Espn (espin)
- Grin1 (glutamate receptor, ionotropic, NMDA1 (zeta 1))
- Kcne3 (potassium voltage-gated channel, Isk-related subfamily, gene 3)
- Kcnma1 (potassium large conductance calcium-activated channel, subfamily M, alpha member 1)
- Otof (otoferlin)
- Srrm4 (serine/arginine repetitive matrix 4)
- Strc (stereocilin)
